Organism: Danio rerio
Source: FishEnrichr library Anatomy GeneRIF
Set type: genes linked to the term through PubMed papers that mention both

Genes (9):
cxcl12a, etsrp, fli1rs, flt4, mafba, mir126a, ren, rnf213a, vegfc

Gene set: vascular sprouts
